autosomal recessive nonsyndromic hearing loss 124
Homo sapiens, GenCC gene-disease validity submissions

Identifier: MONDO:0968981

Genes (1):
- PKHD1L1 (PKHD1 like 1): limited (autosomal recessive, Ambry Genetics)
